Organism: Saccharomyces cerevisiae S288C
Source: Alliance of Genome Resources disease annotations
Evidence codes: IEA electronic annotation; ISS sequence or structural similarity

Associated genes (5):
- DBP2 (DEAD-box ATP-dependent RNA helicase DBP2): implicated, ISS based on DDX5 (Hsa) PMID:28411202
- HST2 (histone deacetylase HST2): implicated via orthology, IEA based on Sirt3 (Mmu)
- PKC1 (protein kinase C): implicated via orthology, IEA based on Prkci (Mmu)
- VPS73 (putative sugar transporter): implicated via orthology, IEA based on Slc2a9 (Mmu)
- VVS1 (Vvs1p): implicated via orthology, IEA based on Slc2a9 (Mmu)

Further genes annotated to more specific terms (2):
NPP1 NPP2

Disease: abdominal obesity-metabolic syndrome
A syndrome that is characterized by abdominal obesity, blood lipid disorders, inflammation, insulin resistance or full-blown diabetes, and increased risk of developing cardiovascular disease.
Identifier: DOID:0060611
Parent terms: is a autosomal dominant disease; is a Metabolic Syndrome; is a Abdominal Obesity
Child terms with annotated genes: abdominal obesity-metabolic syndrome 1 (2)
